Organism: Homo sapiens
Source: Harmonizome dataset GeneRIF Biological Term Annotations
Set type: biological term
Association: gene-biological term associations from literature-supported statements describing functions of genes
Measurement: association by literature curation

Genes (207):
ACHE AGTR2 AHNAK AMPD1 ANO5 ANXA1 ANXA2 APOE AQP1 AQP4 AR ASAH1 B3GALNT2 B4GALNT2 BAG3 BCL2 BCL2L1 BCLAF1 BICD2 CAPN1 CAPN2 CAPN3 CAV3 CAVIN1 CCN2
CFLAR CHKB CHRNA7 CMD1B CMYA5 CNDP1 CNTFR COL6A1 COL6A2 COL6A3 COPA CRPPA CRYM DAG1 DDX20 DES DMD DMPK DNAJA1 DNAJB6 DOK7 DPP6 DTNA DTNBP1 DUX4
DUX4L1 DYNC1H1 DYSF EDN1 EDN3 EMD EPB41 FHL1 FKRP FKTN FLNC FMR1 FN1 FRG1 FRG2 FSHMD1A FST FUS FXR1 GARS1 GDNF GEMIN2 GEMIN4 GMPPB GPC1
GTF2H2 HLA-A HLA-B HNRNPA1 HNRNPA2B1 HNRNPDL HNRNPM HSP90AA1 HSPG2 IGHMBP2 IL17A IL6 ITGA7 ITIH4 ITPR1 KCNJ11 KDSR KLF7 KTN1 LAMA2 LIAS LMNA LOC647859 LPIN1 LPIN2
LPIN3 LTB LTBP4 MATR3 MIR206 MIR9-1 MMP2 MPZ MSH2 MSTN MYF5 MYOT MYOZ1 NAIP NEWENTRY NFKB1 NOLC1 NPPA NPY NR3C1 NTS OBSL1 OCLN OPTN ORAI1
PABPC1P2 PABPN1 PAMR1 PARP1 PITX2 PLEC PLIN2 PLIN5 PLS3 POMGNT1 POMK POMT1 POMT2 PRL PROM1 RAB27A RB1CC1 RBCK1 RYR1 SAR1B SCO2 SDC3 SELENON SERF1A SETX
SGCA SGCB SGCD SGCG SHH SHOX SLC25A1 SLC25A3 SLC25A4 SLC2A4 SMCHD1 SMG8 SMN1 SMN2 SNCA SNTA1 SPATA18 SPP1 SSPN ST3GAL3 STAT5A STIM1 SYNC SYNCRIP SYNE1
SYNE2 SYNM SYTL2 TARDBP TCAP TERF1 TFEB TGFB1 TGFBR2 TGM2 TIMP1 TIMP2 TK2 TMEM70 TNPO3 TP53 TRA2B TRAPPC11 TRIM32 TRPV2 TRPV4 TTN TTR UBA1 UCHL1
UTRN VCP VDR VEGFA VRK1 VWF YTHDC1

Gene list: muscular
